Organism: Homo sapiens
Source: DSigDB
Evidence: ChEMBL activity

Targets (12):
- APEX1 (apurinic/apyrimidinic endodeoxyribonuclease 1): Potency 501.2 nM
- BAZ2B (bromodomain adjacent to zinc finger domain 2B): Potency 1000.0 nM
- L3MBTL1 (L3MBTL histone methyl-lysine binding protein 1): Potency 3162.3 nM
- SAE1 (SUMO1 activating enzyme subunit 1): IC50 4740.0 nM; IC50 620.0 nM
- KAT2A (lysine acetyltransferase 2A): Potency 3162.3 nM
- EHMT2 (euchromatic histone lysine methyltransferase 2): Potency 1778.3 nM
- UBA2 (ubiquitin like modifier activating enzyme 2): IC50 4740.0 nM; IC50 620.0 nM
- HSD17B10 (hydroxysteroid 17-beta dehydrogenase 10): Potency 15848.9 nM
- TDP1 (tyrosyl-DNA phosphodiesterase 1): Potency 344.4 nM; Potency 398.1 nM; Potency 63.1 nM
- RECQL (RecQ like helicase): Potency 2818.4 nM
- POLB (DNA polymerase beta): Potency 1122.0 nM
- BLM (BLM RecQ like helicase): Potency 14125.4 nM

Compound: dl-Thioctic acid
